# neuregulin receptor activity

Organism: Xenopus tropicalis
Source: Gene Ontology annotations
Aspect: molecular function
Evidence codes: IBA biological aspect of ancestor

Combining with a neuregulin, a member of the EGF family of growth factors, and transmitting the signal from one side of the membrane to the other to initiate a change in cell activity.

Genes annotated directly (1):
- erbb3 (erb-b2 receptor tyrosine kinase 3): enables, IBA

Identifier: GO:0038131
Synonyms: NRG receptor activity
Parent terms: is a transmembrane signaling receptor activity
